Organism: Mus musculus
Source: miEAA, GO Annotations indirect mature

microRNAs (121):
mmu-let-7b-5p, mmu-miR-101a-3p, mmu-miR-103-3p, mmu-miR-105, mmu-miR-106b-5p, mmu-miR-1187, mmu-miR-1192, mmu-miR-1193-3p, mmu-miR-1194, mmu-miR-1198-5p, mmu-miR-122-5p, mmu-miR-128-3p, mmu-miR-129-1-3p, mmu-miR-129-2-3p, mmu-miR-129-5p, mmu-miR-133a-3p, mmu-miR-136-5p, mmu-miR-137-3p, mmu-miR-146a-5p, mmu-miR-149-5p, mmu-miR-150-5p, mmu-miR-155-5p, mmu-miR-15a-5p, mmu-miR-17-5p, mmu-miR-181a-5p,
mmu-miR-181b-5p, mmu-miR-185-5p, mmu-miR-1896, mmu-miR-1897-5p, mmu-miR-19b-3p, mmu-miR-203-3p, mmu-miR-205-5p, mmu-miR-206-3p, mmu-miR-20a-5p, mmu-miR-21a-5p, mmu-miR-223-3p, mmu-miR-24-3p, mmu-miR-27a-3p, mmu-miR-27b-3p, mmu-miR-291a-3p, mmu-miR-291a-5p, mmu-miR-291b-5p, mmu-miR-294-3p, mmu-miR-295-3p, mmu-miR-297a-5p, mmu-miR-297b-3p, mmu-miR-29c-3p, mmu-miR-301b-3p, mmu-miR-302a-3p, mmu-miR-302b-3p,
mmu-miR-302d-3p, mmu-miR-3064-5p, mmu-miR-3085-3p, mmu-miR-3087-3p, mmu-miR-30a-5p, mmu-miR-30b-5p, mmu-miR-30c-5p, mmu-miR-30d-5p, mmu-miR-30e-5p, mmu-miR-3106-5p, mmu-miR-3110-5p, mmu-miR-320-3p, mmu-miR-329-3p, mmu-miR-340-5p, mmu-miR-343, mmu-miR-344-3p, mmu-miR-3470b, mmu-miR-3471, mmu-miR-3473a, mmu-miR-34b-5p, mmu-miR-362-3p, mmu-miR-362-5p, mmu-miR-378b, mmu-miR-381-3p, mmu-miR-384-5p,
mmu-miR-3971, mmu-miR-425-5p, mmu-miR-466a-3p, mmu-miR-466a-5p, mmu-miR-466d-3p, mmu-miR-466d-5p, mmu-miR-466e-3p, mmu-miR-466e-5p, mmu-miR-466f-3p, mmu-miR-466i-3p, mmu-miR-466i-5p, mmu-miR-466k, mmu-miR-466l-5p, mmu-miR-466m-3p, mmu-miR-466n-3p, mmu-miR-466o-3p, mmu-miR-466p-5p, mmu-miR-466q, mmu-miR-467f, mmu-miR-467g, mmu-miR-494-3p, mmu-miR-495-3p, mmu-miR-501-5p, mmu-miR-5101, mmu-miR-511-3p,
mmu-miR-5125, mmu-miR-5127, mmu-miR-532-3p, mmu-miR-539-3p, mmu-miR-541-5p, mmu-miR-546, mmu-miR-653-5p, mmu-miR-669c-3p, mmu-miR-669f-3p, mmu-miR-669m-3p, mmu-miR-670-5p, mmu-miR-687, mmu-miR-694, mmu-miR-706, mmu-miR-709, mmu-miR-713, mmu-miR-758-3p, mmu-miR-875-3p, mmu-miR-880-3p, mmu-miR-882, mmu-miR-9-5p

microRNA set: negative regulation of MAP kinase activity (GO:0043407)
